Organism: Homo sapiens
Source: Harmonizome dataset COSMIC Cell Line Gene Mutation Profiles
Set type: cell line
Association: gene-cell line associations by mutation of gene in cell line
Measurement: gene mutation by data aggregation

Genes (690):
AARSD1, ABCA10, ABCA6, ABCA8, ABCA9, ABCB5, ABCC2, ABCC6, ABCD2, ABCF1, ABCF3, ABCG8, ABHD17A, ABI3BP, ABL1, ACAT2, ACLY, ACSM2A, ACSM2B, ACSS2, ACTL6B, ACTRT2, ADAMDEC1, ADAMTS1, ADAMTS16,
ADAMTS20, ADGRA3, ADGRB1, ADGRG4, ADGRG6, ADGRV1, ADRA1A, ADSS2, AGAP6, AGT, AHNAK2, AIFM2, AJAP1, ALDH3B2, AMPH, ANKRD26, ANKRD36, ANKRD36C, ANKRD62, ANO5, ANXA7, APBB1, APOB, ARAP2, ARHGAP17,
ARHGAP20, ARHGAP30, ARHGAP5, ARHGAP8, ARHGEF18, ARID4A, ARID5B, ARNT2, ASCC3, ASPSCR1, ASTN2, ATAD3B, ATP2B1, ATP6V1C1, ATP6V1E1, ATP8A2, ATP9B, ATXN3, AXDND1, BAG1, BCL9L, BRD8, BRWD1, BTBD6, C2CD3,
CA6, CACNA1A, CACNA1D, CACNA1E, CAMKK1, CARD14, CARMIL3, CASP8, CAVIN2, CAVIN4, CBFA2T3, CCAR1, CCDC144CP, CCDC146, CCDC17, CCDC74B, CCDC87, CCNG2, CCNP, CCS, CCT5, CCT6B, CD28, CD46, CDC42EP3,
CDCA2, CDH22, CDH23, CDH9, CDKN2A, CELSR3, CEP135, CEP295, CERKL, CFH, CFHR2, CHAD, CHD8, CHRFAM7A, CHST1, CHUK, CIITA, CKAP5, CLCA4, CLCNKB, CLDN6, CLIC5, CLTCL1, CMTR2, CNNM4,
COL22A1, COL24A1, COL5A3, COL6A3, COL9A3, COLGALT2, COPB2, COQ2, CRB2, CROCC, CRX, CRYGA, CSMD1, CST9, CSTB, CYP1A1, CYP20A1, CYP21A2, CYP2C8, D2HGDH, DCAF12, DCHS1, DDO, DDR1, DDX27,
DDX51, DDX60, DEGS2, DENND2A, DENND4A, DENND4B, DGKD, DHX37, DLL1, DNAH3, DNAH9, DNM1L, DNTT, DOCK7, DOLK, DPP6, DRC11, DST, DTX3L, DXO, DYRK3, DYSF, E2F8, EBF3, EDAR,
EFNA4, EHBP1L1, EHD1, EIF4G3, EIF4H, ELAPOR2, ELN, EMILIN3, ENGASE, ENO4, ENTPD5, ERCC6L, ESCO1, EVPL, FADS6, FAM47E, FANCD2, FANCM, FASN, FAT1, FAT3, FBLN1, FBLN2, FBXL5, FCGR3B,
FGD4, FHAD1, FHOD3, FKBP15, FKTN, FLG, FLT4, FMN2, FNTA, FOXH1, FRYL, FSD1L, FSTL5, FUT1, FXR2, FXYD5, FYTTD1, GAD1, GAK, GALNT17, GAN, GANAB, GBF1, GLDC, GLP2R,
GMIP, GNE, GOLGA4, GOLGA6C, GON4L, GPCPD1, GPHRA, GPR17, GPR37L1, GPR39, GPR75, GPRC6A, GPRIN2, GPS2, GREB1L, GRIA4, GRIK2, GRIK4, GRK1, GTF2H1, GTF2H4, GTF3C1, GUCA2B, GUCY1A1, H3C10,
H6PD, HAND1, HAS1, HAUS6, HCLS1, HECTD1, HECW1, HELQ, HELZ, HEMGN, HERC1, HHIPL2, HIPK1, HIRA, HIVEP2, HMGXB3, HNRNPM, HRNR, HSD17B1, HSPA2, HSPG2, IARS1, ID2, IDE, IFI44,
IGFN1, IGHV1OR21-1, IGLL1, IL17C, IL4I1, IL6, IPO7, ISLR2, ITGA3, ITGB2, ITGB5, ITPKC, JADE1, JPH2, KARS1, KCNG4, KCNH5, KCNMB2, KCTD14, KDM2A, KDM3B, KDM5D, KEAP1, KHDC4, KIAA0319,
KIAA1217, KIAA1549, KIAA1671, KIF12, KIF20B, KIR2DL3, KLC3, KLHL29, KLHL9, KLK14, KLK15, KMT2A, KMT2D, KRT13, KRT5, KRTCAP3, L3MBTL4, LAMA3, LAMA5, LAMTOR3, LARP6, LATS2, LAX1, LCMT2, LCN8,
LDLRAD3, LHFPL7, LHX2, LIMK1, LINC00336, LINGO1, LINS1, LIX1, LMBRD1, LMTK1, LRAT, LRGUK, LRP4, LRP5, LRRC43, LRRFIP2, LRRN3, LRRN4, LTBP2, LTBP3, LY6G5B, LY6H, LY9, MACROH2A2, MAGEA6,
MAGI1, MAN2B2, MAP2K1, MAP3K19, MAPK8, MARCHF5, MBOAT2, MCU, MDC1, MDN1, MEGF8, METTL13, METTL23, METTL2B, MGAT5, MGRN1, MKI67, MLLT10, MMP26, MMS19, MORC3, MTCL1, MTMR11, MTMR4, MTMR9,
MUC17, MUC2, MUC21, MYCBP2, MYH10, MYH14, MYLK3, MYO19, MYOF, MYOM1, NAXE, NCAPH, NCBP1, NCKAP1, NDUFV3, NEB, NEFH, NEUROD4, NF1, NFATC1, NFATC2, NFIA, NFXL1, NIPSNAP2, NLGN1,
NLRC3, NLRP1, NLRP14, NOP53, NOS1, NOTCH1, NPC1, NPR2, NR1D2, NSUN4, NT5C1A, NTAN1, ODF2L, OR10H3, OR10J3, OR10K2, OR14A16, OR2H2, OR4C46, OR4F15, OR4K14, OR4M2, OR4Q3, OR52I2, OR52K2,
OR6K3, OR8B4, OSBPL7, OTOGL, OXGR1, P2RX6, PABPC4L, PABPN1L, PAK6, PALM2AKAP2, PAPPA2, PARP14, PARP15, PBRM1, PCDH11Y, PCDH15, PCDHB3, PCDHGA3, PCDHGB1, PCDHGC4, PCGF5, PCNT, PCSK1, PCSK9, PDE10A,
PDE4DIP, PDE6B, PDIA6, PDXDC2P-NPIPB14P, PDZD2, PGAP6, PGLYRP3, PHB2, PIWIL3, PKD1L1, PKD1L3, PKHD1L1, PKN2, PKP1, PLA2G4C, PLCD1, PLCH2, PLD1, PLEKHD1, PLIN4, PLS3, PLXDC1, PLXNB2, PML, PNMA8A,
POC1B, POLK, POTEI, POU5F1B, PPEF2, PPFIA3, PPL, PPM1A, PPM1K, PPP1R15B, PRAMEF1, PRDM13, PRDX2, PRLR, PRMT9, PRR5-ARHGAP8, PRRC2C, PRSS22, PSMB9, PTGDS, PTGES3L, PTGES3L-AARSD1, PTGS2, PTPRE, PUS7L,
PWWP3B, PZP, RAB24, RAB3IP, RABGEF1, RAD54L2, RALGAPA2, RASA1, RASA2, RASAL2, RASGRP1, RBKS, RECQL4, RELB, RETSAT, RHPN1, RIF1, RIN1, RNASEH2A, RNF169, RNFT2, ROPN1, ROR1, RPTOR, RREB1,
RSAD1, RTN3, RXFP3, RYK, S100A16, SACK1H, SAMD15, SCN4A, SCN9A, SDK2, SEC14L1, SEC14L3, SEC16A, SEC31B, SEMA6A, SENP7, SERPINA6, SERPINF1, SETD2, SGIP1, SHANK1, SHANK2, SIDT1, SIN3B, SIPA1L2,
SIT1, SLC25A36, SLC26A1, SLC2A1, SLC2A13, SLC2A3, SLC35G1, SLC38A7, SLC39A13, SLC40A1, SLC4A4, SLC4A9, SLC5A1, SLC5A11, SLC5A9, SLC8A2, SLCO4C1, SLFN5, SLIT2, SLITRK3, SLX4, SMAD4, SMTN, SNX5, SORBS2,
SORCS3, SPATA16, SPATA31D1, SPATA31D4, SPEM1, SPNS3, SPP1, SRCAP, SRR, ST6GALNAC1, STIM1, STK24, SULF2, SVIL, SYNE1, SYNJ2, SYT14, TAC4, TACC2, TAS1R2, TAS2R14, TBC1D21, TBCCD1, TBL3, TBXT,
TDRD12, TENM4, TEX9, TGM2, THAP10, THAP12, THUMPD3, TIAM2, TINAGL1, TLR5, TLR9, TLX1, TMEM26, TMEM68, TMEM80, TMPRSS6, TNN, TNPO1, TNRC18, TP53, TPD52, TRIM46, TRIM49C, TRIM51, TRIM58,
TRIP6, TRIT1, TROAP, TRPM2, TRPM3, TRPM6, TSC1, TSPAN8, TSTD2, TTN, TUBB6, TUBB8, TYK2, UBE4B, UBN1, UGT8, URB2, USP26, USP33, USP34, USP44, USP45, USP7, UTS2B, UXS1,
VGLL4, VIL1, VPS37B, VPS8, VRK2, VWA3B, WASHC2C, WDR33, WDR87, WWP2, XDH, XPO5, XRN1, ZC2HC1C, ZC3H7B, ZDHHC18, ZFC3H1, ZFP62, ZMYM3, ZNF112, ZNF18, ZNF229, ZNF232, ZNF267, ZNF273,
ZNF28, ZNF408, ZNF446, ZNF479, ZNF512, ZNF536, ZNF592, ZNF611, ZNF667, ZNF7, ZNF710, ZNF716, ZNF804B, ZNF816, ZNF836

Set: HSC-3
A immortal human tongue-derived cell line cell that has the characteristics: Human tongue squamous cell carcinoma cell line. HLA-A 2/24. TKG0484(Deposited from Tohoku Univ.). (Cell Line Ontology, CLO_0051569)
